# Fibrin complement receptor 3 signaling

Organism: Homo sapiens
Source: Harmonizome dataset WikiPathways Pathways 2024
Set type: pathway
Association: protein-pathway associations from curated pathways
Measurement: association by literature curation

Genes (43):
IRAK2, CCL2, NFKB1, IL6, IKBKB, CXCL10, TLR3, RHOA, CBLB, TYROBP, REL, LY96, PIK3CA, CHUK, ITGAM, PLG, SYK, TIRAP, TICAM1, SRC, AKT1, TNF, CD14, IRAK4, PLAT,
TRAF6, MYD88, TICAM2, RELA, LBP, NOS2, IRAK1, IRF3, FGB, FGG, CXCL3, TLR4, RASSF5, IL12B, IKBKG, ITGB2, IFNB1, FGA

Link: https://www.wikipathways.org/pathways/WP4136.html
